Organism: Canis lupus familiaris
Source: Gene Ontology annotations
Aspect: molecular function
Evidence codes: IEA electronic annotation

Genes annotated directly (2):
- EGFR: enables, IEA
- ERBB4 (erb-b2 receptor tyrosine kinase 4): enables, IEA

GO term: epidermal growth factor receptor activity
Combining with an epidermal growth factor receptor ligand and transmitting the signal across the plasma membrane to initiate a change in cell activity.
Identifier: GO:0005006
Synonyms: EGF receptor activity; EGFR; epidermal growth factor-activated receptor activity; TGF-alpha receptor activity; transforming growth factor-alpha receptor activity
Parent terms: is a transmembrane receptor protein tyrosine kinase activity
